Organism: Macaca mulatta
Source: Gene Ontology annotations
Aspect: biological process
Evidence codes: IEA electronic annotation

Genes annotated directly: involved in, IEA (4):
HEXA HEXB IDS IDUA

GO term: dermatan sulfate proteoglycan catabolic process
The chemical reactions and pathways resulting in the breakdown of dermatan sulfate proteoglycans, which consist of a core protein linked to a dermatan sulfate glycosaminoglycan. The dermatan sulfate chain is composed of the repeating disaccharide unit beta-(1,4)-D-hexuronic acid-beta-(1,3)-N-acetyl-D-galactosamine. The former can be a mixture of sulfated and nonsulfated D-glucuronic and L-iduronic acids and the latter can be O-sulfated.
Identifier: GO:0030209
Synonyms: chondroitin sulfate B catabolic process; chondroitin sulfate B catabolism; dermatan sulfate breakdown; dermatan sulfate catabolism; dermatan sulfate degradation; dermatan sulphate catabolic process
Parent terms: is a proteoglycan catabolic process; is a dermatan sulfate proteoglycan metabolic process
